negative regulation of establishment of protein localization to telomere
Canis lupus familiaris, Gene Ontology annotations

Any process that stops, prevents or reduces the frequency, rate or extent of establishment of protein localization to telomere.

Identifier: GO:1904850
Synonyms: down regulation of establishment of protein localisation to telomere; down regulation of establishment of protein localization to chromosome, telomeric region; down regulation of establishment of protein localization to telomere; down-regulation of establishment of protein localisation to telomere; down-regulation of establishment of protein localization to chromosome, telomeric region; down-regulation of establishment of protein localization to telomere
Parent terms: is a regulation of establishment of protein localization to telomere; is a negative regulation of establishment of protein localization
Regulates: negatively regulates establishment of protein localization to telomere
Aspect: biological process
Evidence codes: IEA electronic annotation

Genes annotated directly (1):
- TERF1 (telomeric repeat binding factor 1): involved in, IEA
